Disease: Fabry disease
Species: Caenorhabditis elegans
Database: Alliance of Genome Resources disease annotations
Description: A sphingolipidosis that is characterized by the buildup of globotriaosylceramide in the body's cells and has material basis in X-linked inherited mutations in the GLA gene, encoding alpha-galactosidase A, on chromosome Xq22.
Identifier: DOID:14499
Synonyms: alpha galactosidase A deficiency; alpha galactosidase A deficiency disease; alpha galactosidase deficiency; Anderson-Fabry disease; angiokeratoma corporis diffusum; angiokeratoma diffuse
Parent terms: is a X-linked monogenic disease; is a brain small vessel disease; is a sphingolipidosis
Evidence codes: IDA direct assay; IEA electronic annotation

Associated genes (8):
- acn-1 (Inactive angiotensin-converting enzyme-related protein): implicated via orthology, IEA based on ACE (Hsa)
- daf-12 (Nuclear hormone receptor HR3;Nuclear hormone receptor family member daf-12): implicated via orthology, IEA based on VDR (Hsa)
- gana-1 (Alpha-galactosidase): implicated via orthology, IEA based on GLA (Hsa), Gla (Mmu), Gla (Rno) | implicated, IDA PMID:15676072
- nhr-48 (Nuclear hormone receptor family member nhr-48;Nuclear receptor domain-containing protein): implicated via orthology, IEA based on VDR (Hsa)
- srp-2 (Serpin domain-containing protein): implicated via orthology, IEA based on AGT (Hsa)
- srp-6 (Serpin domain-containing protein): implicated via orthology, IEA based on AGT (Hsa)
- srp-7 (Serpin domain-containing protein): implicated via orthology, IEA based on AGT (Hsa)
- srp-8 (Serpin domain-containing protein): implicated via orthology, IEA based on AGT (Hsa)
